d-loop transposition of the great arteries
Mus musculus, Mouse Genome Informatics, Mammalian Phenotype annotations of single-gene genotypes

complete transposition of the great arteries; the d- refers to the dextroposition of the bulboventricular loop (ie, the position of the right ventricle, which is on the right side); in addition, the aorta also tends to be on the right and anterior, and the great arteries are parallel rather than crossing

Identifier: MP:0011665
Synonyms: complete transposition of the great arteries; D-TGA
Parent terms: is a transposition of great arteries

Genes whose perturbation gives this phenotype (23):
- b2b773Clo: b2b773Clo/b2b773Clo
- Ednra (endothelin receptor type A): Ednra<tm1Ywa>/Ednra<tm1Ywa> PMID:9449664
- b2b1146Clo: b2b1146Clo/b2b1146Clo
- Cep290 (centrosomal protein 290): Cep290<b2b1752Clo>/Cep290<b2b1752Clo>
- Mmp21 (matrix metallopeptidase 21): Mmp21<b2b873Clo>/Mmp21<b2b873Clo>; Mmp21<b2b2458Clo>/Mmp21<b2b2458Clo>
- b2b1700Clo: b2b1700Clo/b2b1700Clo
- b2b1436Clo: b2b1436Clo/b2b1436Clo
- Bicc1 (BicC family RNA binding protein 1): Bicc1<b2b222Clo>/Bicc1<b2b222Clo>
- Zic3 (zinc finger protein of the cerebellum 3): Zic3<tm1Bca>/Zic3<tm1Bca> PMID:11959836; Zic3<tm1Bca>/Y PMID:11959836; Zic3<tm1Bca>/Zic3<+> PMID:11959836
- b2b997Clo: b2b997Clo/b2b997Clo
- b2b2059Clo: b2b2059Clo/b2b2059Clo
- Smad6 (SMAD family member 6): Smad6<b2b390Clo>/Smad6<b2b390Clo>
- Megf8 (multiple EGF-like-domains 8): Megf8<b2b288Clo>/Megf8<b2b288Clo>
- Cfc1 (cryptic, EGF-CFC family member 1): Cfc1<b2b2736.1Clo>/Cfc1<b2b2736.1Clo>
- b2b1430Clo: b2b1430Clo/b2b1430Clo
- Pcsk5 (proprotein convertase subtilisin/kexin type 5): Pcsk5<b2b1549Clo>/Pcsk5<b2b1549Clo>
- Psme4 (proteasome (prosome, macropain) activator subunit 4): Psme4<b2b1508Clo>/Psme4<b2b1508Clo>
- b2b2736Clo: b2b2736Clo/b2b2736Clo
- b2b977Clo: b2b977Clo/b2b977Clo
- Dnah11 (dynein, axonemal, heavy chain 11): Dnah11<b2b1279Clo>/Dnah11<b2b1279Clo>; Dnah11<b2b2349Clo>/Dnah11<b2b2349Clo>
- b2b2821Clo: b2b2821Clo/b2b2821Clo
- Dnaaf4 (dynein axonemal assembly factor 4): Dnaaf4<b2b811.1Clo>/Dnaaf4<b2b811.1Clo>; b2b811Clo/b2b811Clo
- b2b1941Clo: b2b1941Clo/b2b1941Clo
